# negative regulation of axon extension involved in axon guidance (GO:0048843)

Organism: Rattus norvegicus
Source: miEAA, GO Annotations indirect mature

microRNAs (1):
rno-miR-125b-5p
